alpha-1,4-N-acetylgalactosaminyltransferase activity
Sus scrofa, Gene Ontology annotations

Catalysis of the reaction: an N-acetyl-beta-D-galactosaminyl derivative + UDP-N-acetyl-alpha-D-galactosamine = an N-acetyl-alpha-D-galactosaminyl-(1->4)-N-acetyl-beta-D-galactosaminyl derivative + UDP + H+.

Identifier: GO:0035248
Synonyms: alpha-1,4-GalNAc transferase activity
Parent terms: is a acetylgalactosaminyltransferase activity
Aspect: molecular function
Evidence codes: IEA electronic annotation

Genes annotated directly (1):
- EXTL2 (exostosin like glycosyltransferase 2): enables, IEA
